# positive regulation of skeletal muscle fiber development (GO:0048743)

Organism: Danio rerio
Source: FishEnrichr library GO Biological Process GeneRIF Predicted zscore
Set type: genes predicted for the term from their co-expression with genes already linked to it

Genes (99):
- greb1 (growth regulating estrogen receptor binding 1)
- cad (carbamoyl-phosphate synthetase 2, aspartate transcarbamylase, and dihydroorotase)
- smarca4a (SWI/SNF related BAF chromatin remodeling complex subunit ATPase 4a)
- alcamb (activated leukocyte cell adhesion molecule b)
- eftud2 (elongation factor Tu GTP binding domain containing 2)
- nucleolin (nucleolin multifunctional protein)
- dvl2 (dishevelled segment polarity protein 2)
- ezh2 (enhancer of zeste 2 polycomb repressive complex 2 subunit)
- ctbp1 (C-terminal binding protein 1)
- tbp (TATA box binding protein)
- gdf3 (growth differentiation factor 3)
- sall4 (spalt-like transcription factor 4)
- anln (anillin, actin binding protein)
- ncaph (non-SMC condensin I complex, subunit H)
- hells (helicase, lymphoid specific)
- racgap1 (Rac GTPase activating protein 1)
- prpf8 (pre-mRNA processing factor 8)
- id1 (inhibitor of DNA binding 1, HLH protein)
- sae1 (SUMO1 activating enzyme subunit 1)
- heatr1 (HEAT repeat containing 1)
- ccnb2 (cyclin B2)
- prmt6 (protein arginine methyltransferase 6)
- ahctf1 (AT-hook containing transcription factor 1)
- hmmr (hyaluronan mediated motility receptor)
- plk1 (polo-like kinase 1 (Drosophila))
- ctnna1 (catenin alpha 1)
- smad5 (SMAD family member 5)
- aurka (aurora kinase A)
- urb2 (URB2 ribosome biogenesis homolog)
- ctnnb2 (catenin, beta 2)
- nolc1 (nucleolar and coiled-body phosphoprotein 1)
- uhrf1 (ubiquitin-like with PHD and ring finger domains 1)
- tnpo2a (transportin 2a)
- ncapd2 (non-SMC condensin I complex, subunit D2)
- ctcf (CCCTC-binding factor (zinc finger protein))
- utp25 (UTP25 small subunit processor component)
- cdt1 (chromatin licensing and DNA replication factor 1)
- dtl (denticleless E3 ubiquitin protein ligase adapter)
- lbr (lamin B receptor)
- chd8 (chromodomain helicase DNA binding protein 8)
- micall2a (mical-like 2a)
- nanog (nanog homeobox)
- lama1 (laminin subunit alpha 1)
- hcfc1a (host cell factor C1a)
- sox11b (SRY-box transcription factor 11b)
- fzd7a (frizzled class receptor 7a)
- cdk2 (cyclin dependent kinase 2)
- llgl1 (LLGL scribble cell polarity complex component 1)
- igf2bp1 (insulin like growth factor 2 mRNA binding protein 1)
- micall2b (mical-like 2b)
- esco2 (establishment of sister chromatid cohesion N-acetyltransferase 2)
- snai1a (snail family zinc finger 1a)
- ajuba (ajuba LIM protein)
- cnp (2',3'-cyclic nucleotide 3' phosphodiesterase)
- lamb1a (laminin subunit beta 1a)
- pcna (proliferating cell nuclear antigen)
- ror2 (receptor tyrosine kinase-like orphan receptor 2)
- znf574 (zinc finger protein 574)
- rad21a (RAD21 cohesin complex component a)
- fgfr1a (fibroblast growth factor receptor 1a)
- yap1 (Yes1 associated transcriptional regulator)
- fbl (fibrillarin rRNA 2'-O-methyltransferase)
- sass6 (SAS-6 centriolar assembly protein)
- caprin2 (caprin family member 2)
- aplnra (apelin receptor a)
- rarab (retinoic acid receptor, alpha b)
- hdac1 (histone deacetylase 1)
- prim1 (DNA primase subunit 1)
- jmjd6 (jumonji domain containing 6, arginine demethylase and lysine hydroxylase)
- ryk (receptor like tyrosine kinase)
- pak4 (p21 protein (Cdc42/Rac)-activated kinase 4)
- smo (smoothened, frizzled class receptor)
- ddx39ab (DExD-box helicase 39Ab)
- top2a (DNA topoisomerase II alpha)
- pard6gb (par-6 family cell polarity regulator gamma b)
- rbpja (recombination signal binding protein for immunoglobulin kappa J region a)
- snu13b (SNU13 homolog, small nuclear ribonucleoprotein b (U4/U6.U5))
- ccne1 (cyclin E1)
- mkks (MKKS centrosomal shuttling protein)
- dld (deltaD)
- gli2b (GLI family zinc finger 2b)
- cdc25b (cell division cycle 25B)
- smarcc1a (SWI/SNF related BAF chromatin remodeling complex subunit C1a)
- frem1b (Fras1 related extracellular matrix 1b)
- gspt1l (G1 to S phase transition 1, like)
- chd7 (chromodomain helicase DNA binding protein 7)
- brca2 (BRCA2 DNA repair associated)
- rac1a (Rac family small GTPase 1a)
- cnot8 (CCR4-NOT transcription complex, subunit 8)
- ttk (ttk protein kinase)
- ssrp1a (structure specific recognition protein 1a)
- prps1a (phosphoribosyl pyrophosphate synthetase 1A)
- aspm (assembly factor for spindle microtubules)
- selenoh (selenoprotein H)
- axin1 (axin 1)
- vangl2 (VANGL planar cell polarity protein 2)
- sox19b (SRY-box transcription factor 19b)
- elavl1a (ELAV like RNA binding protein 1a)
- pou5f3 (POU domain, class 5, transcription factor 3)
